# CEBPB (CCAAT enhancer binding protein beta)

Organism: Homo sapiens
Source: ChEA3 tissue library, osteoblast
Content: genes co-expressed with the factor in samples of this tissue

Co-expressed genes (299):
CHKB-CPT1B, SOCS1, CIMAP1B, ADM, ACVRL1, TYMP, CLDN7, PISD, FOXF1, SALL1, ISL2, CEBPD, CFAP126, TCIM, SFRP1, CLIC6, RP11-78F17.3, AC234582.2, TLE1, PTK2B, SOD3, TWIST2, IRAK3, IRS2, ALDH1A1,
OAF, C1QTNF1, CHST7, F10, SOD2, OBSL1, TBX4, ANO4, NYNRIN, CNNM1, XPC, RIPOR3, TNFSF13B, COL7A1, DAB1, SLC26A6, SIM1, EDNRB, FBLN1, STRA6, ZNF519P3, LMTK3, SIX5, ADAM33, FOXF2,
SYPL2, ADH1B, AC114755.3, EPHB6, RPL36A-HNRNPH2, CRABP1, OLFM4, ADGRA2, IRF2BPL, LDB1, C3, NIPAL4, CSF1, CYP7B1, S1PR3, HLA-H, ZBTB16, AGTRAP, PLEKHA6, DKK1, BRINP2, SNX19P2, RAB3D, OSR2, TBX5,
HSD11B1, MASP1, MAOA, SAA2-SAA4, OTULINL, GRAMD1A, APOD, ARID3A, RGCC, GJD3, BHLHE22, ROM1, POM121L1P, OBSCN, ARHGEF25, AVIL, RGL3, LINC02572, SLC39A8, SLC10A6, MEIS1, POM121L3P, CD79B, CHST2, ADCY3,
TRANK1, CYP19A1, RASL11A, GLUL, APCDD1, PGS1, MARCHF10, FBLN2, PDZK1IP1, DPT, GLDN, CHRDL1, OR7E4P, ADH1A, TTTY25P, METTL25B, POM121L7P, TNIP2, CLDN23, JAK3, SAA2, ACSS1, TMEM79, TNFAIP2, PRSS59P,
SHOX2, PCDH8P1, RGS2, ITPKC, YPEL4, MYLKP1, TMT1A, CTD-2576F9.1, SHC3, C1R, SECTM1, CFD, HEXD, CHRM2, PRR5, CASP1, PIK3R1, PRIMA1, SERINC2, GRIA1, RASL11B, POU2AF3, REXO1L2P, EIF4BP2, CCDC102A,
HCG4P11, TBX3, TBKBP1, CYB5A, ACBD4, GPRC5B, TWIST1, SLC22A17, MAP3K12, STK11, C1RL, BMF, PCED1A, SBNO2, FAM167B, NAMPTP1, RP11-1035H13.3, DENND2D, WNT2, CPXM2, SAA1, CYP27A1, POR, ADRA1B, ADGRD1,
TDRD10, ZNF775, HOXC13, BBC3, CAPN3, GPR153, STAT5B, TPRA1, IL15RA, CP, NR1H3, PIM3, MAB21L1, POM121L9P, CTD-2545G14.7, LGALS9, OPRL1, CLU, APBA3, ATXN7L2, XXBAC-BPG246D15.9, PPARG, SORBS1, SERPING1, PKD1L2,
ECE1, ARAP1, MGAT1, RP11-15E1.6, BCRP1, PRKG2, ZNF444, HLA-C, CD1D, CRTC1, EGLN2, CPT1B, TNFSF14, STOM, GYPC, HOXC12, GRTP1, C1QTNF7, SNCAIP, TNFSF12, TMEM140, RASL12, GRK5, DAPK2, STARD3,
UCN, PCDH8, HOXD12, RP11-44N12.4, CH25H, BATF2, LYPD3, KRT38, PLB1, OR7D4, TNFRSF10C, SHOX, RP3-509I19.1, PDK4, RARRES1, RP1-4G17.5, EEPD1, PSG9, CSPG4P5, ACKR4, CTC-260F20.3, ZFP36, HPSE2, ELF3, CLUHP1,
CTD-2230M5.3, DEFB129, KRTAP13-6P, MED15P4, NDUFA5P8, RP11-715L17.1, RPL7AP12, TIMM17BP1, TRIM51DP, TMEM35B, AEBP1, OR13C2, RP11-589F5.4, BMP4, PITX1, CD7, MTATP6P13, S1PR2, UNC93B2, CBX7, COL27A1, WASH7P, IFI6, PGM5P4, KRT8P48,
CSF3, IL4I1, RBMS1P1, KLF15, STEAP2, RARRES2, C1S, LRRC24, FRAS1, IFITM3, CPT1C, AC018738.2, SLC7A5P2, NFKBIA, SIRPAP1, CFB, FBLN5, TMEM259, GBGT1, UNC93B1, TSPOAP1, SRPX, BTN3A1, ABTB1
